L-phenylalanine transmembrane transporter activity
Sus scrofa, Gene Ontology annotations

Enables the transfer of L-phenylalanine from one side of a membrane to the other. L-phenylalanine is 2-amino-3-phenylpropanoic acid.

Identifier: GO:0015192
Synonyms: L-phenylalanine permease activity
Parent terms: is a aromatic amino acid transmembrane transporter activity; is a L-amino acid transmembrane transporter activity
Aspect: molecular function
Evidence codes: IEA electronic annotation

Genes annotated directly (1):
- SLC16A10 (solute carrier family 16 member 10): enables, IEA
